immune response-activating cell surface receptor signaling pathway
Bos taurus, Gene Ontology annotations

The series of molecular signals initiated by an extracellular ligand binding to a receptor on the surface of a cell, leading to the activation or perpetuation of an immune response.

Identifier: GO:0002429
Synonyms: activation of immune response by cell surface receptor signaling pathway; immune response-activating cell surface receptor signalling pathway
Parent terms: is a immune response-activating signaling pathway; is a immune response-regulating cell surface receptor signaling pathway
Child terms with annotated genes: innate immune response activating cell surface receptor signaling pathway (30); complement receptor mediated signaling pathway (9); Fc receptor mediated stimulatory signaling pathway (4); antigen receptor-mediated signaling pathway (69)
Aspect: biological process
Evidence codes: IEA electronic annotation

Genes annotated directly (2):
- BAG6 (BAG cochaperone 6): involved in, IEA
- ABL1 (ABL proto-oncogene 1, non-receptor tyrosine kinase): involved in, IEA

Further genes annotated to more specific terms (108):
- A0A3Q1M4A5
- AKT1 (AKT serine/threonine kinase 1)
- BCAR1 (BCAR1 scaffold protein, Cas family member)
- BLK (BLK proto-oncogene, Src family tyrosine kinase)
- BLNK (B cell linker)
- BMX (BMX non-receptor tyrosine kinase)
- BTN1A1 (butyrophilin subfamily 1 member A1)
- C3 (complement C3)
- C3AR1 (complement C3a receptor 1)
- C5AR1 (complement C5a receptor 1)
- C5AR2 (complement C5a receptor 2)
- CD14 (CD14 molecule)
- CD19 (CD19 molecule)
- CD247 (CD247 molecule)
- CD276 (CD276 molecule)
- CD28 (CD28 molecule)
- CD3E (CD3 epsilon subunit of T-cell receptor complex)
- CD3G (CD3 gamma subunit of T-cell receptor complex)
- CD4 (CD4 molecule)
- CD79A (CD79a molecule)
- CD8A (CD8 subunit alpha)
- CLEC7A (C-type lectin domain containing 7A)
- CMKLR1 (chemerin chemokine-like receptor 1)
- CTLA4 (cytotoxic T-lymphocyte associated protein 4)
- DENND1B (DENN domain containing 1B)
- E1BIH3
- ECSIT (ECSIT signaling integrator)
- EIF2B1 (eukaryotic translation initiation factor 2B subunit alpha)
- EIF2B2 (eukaryotic translation initiation factor 2B subunit beta)
- EIF2B3 (eukaryotic translation initiation factor 2B subunit gamma)
- EIF2B4 (eukaryotic translation initiation factor 2B subunit delta)
- EIF2B5 (eukaryotic translation initiation factor 2B subunit epsilon)
- FCHO1 (FCH and mu domain containing endocytic adaptor 1)
- FYB2 (FYN binding protein 2)
- FYN (FYN proto-oncogene, Src family tyrosine kinase)
- GATA3 (GATA binding protein 3)
- GPLD1 (glycosylphosphatidylinositol specific phospholipase D1)
- GPR33 (G protein-coupled receptor 33)
- GRB2 (growth factor receptor bound protein 2)
- IFNG (interferon gamma)
- IRAK1 (interleukin 1 receptor associated kinase 1)
- KLHL6 (kelch like family member 6)
- KLRC1 (killer cell lectin-like receptor subfamily C, member 1)
- KLRD1 (killer cell lectin-like receptor subfamily D, member 1)
- LAT (linker for activation of T cells)
- LAT2 (linker for activation of T cells family member 2)
- LAX1 (lymphocyte transmembrane adaptor 1)
- LBP (lipopolysaccharide binding protein)
- LCK (LCK proto-oncogene, Src family tyrosine kinase)
- LCP2 (lymphocyte cytosolic protein 2)
- LOC100848575 (killer cell lectin-like receptor subfamily E member 1)
- LOC101905403 (killer cell lectin-like receptor subfamily I member 1)
- LOC504295 (butyrophilin-like protein 1-like)
- LOC513869 (NKG2-A/NKG2-B type II integral membrane protein)
- LOC617565 (LINE-1 retrotransposable element ORF2 protein)
- LY96 (lymphocyte antigen 96)
- LYN (LYN proto-oncogene, Src family tyrosine kinase)
- MALT1 (MALT1 paracaspase)
- MBL2 (mannose binding lectin 2)
- MEF2C (myocyte enhancer factor 2C)
- MOG (myelin oligodendrocyte glycoprotein)
- MS4A1 (membrane spanning 4-domains A1)
- MYD88 (MYD88 innate immune signal transduction adaptor)
- MYO1G (myosin IG)
- NCKAP1L (NCK associated protein 1 like)
- NFAM1 (NFAT activating protein with ITAM motif 1)
- NFKBIZ (NFKB inhibitor zeta)
- NKG2C (NKG2C protein)
- NMI (N-myc and STAT interactor)
- NR4A3 (nuclear receptor subfamily 4 group A member 3)
- PLCG2 (phospholipase C gamma 2)
- PLEKHA1 (pleckstrin homology domain containing A1)
- PRAM1 (PML-RARA regulated adaptor molecule 1)
- PRKCB (protein kinase C beta)
- PRKCE (protein kinase C epsilon)
- PRKD2 (protein kinase D2)
- PTPN22 (protein tyrosine phosphatase non-receptor type 22)
- PTPRC (protein tyrosine phosphatase receptor type C)
- RAB11FIP2 (RAB11 family interacting protein 2)
- RBCK1 (RANBP2-type and C3HC4-type zinc finger containing 1)
- RC3H1 (ring finger and CCCH-type domains 1)
- RC3H2 (ring finger and CCCH-type domains 2)
- RELA (RELA proto-oncogene, NF-kB subunit)
- RGCC (regulator of cell cycle)
- RIPK2 (receptor interacting serine/threonine kinase 2)
- RNF31 (ring finger protein 31)
- S100A14 (S100 calcium binding protein A14)
- SH2B2 (SH2B adaptor protein 2)
- SKAP1 (src kinase associated phosphoprotein 1)
- STOML2 (stomatin like 2)
- SYK (spleen associated tyrosine kinase)
- TBK1 (TANK binding kinase 1)
- TEC (tec protein tyrosine kinase)
- THEMIS (thymocyte selection associated)
- TICAM1 (TIR domain containing adaptor molecule 1)
- TICAM2 (TIR domain containing adaptor molecule 2)
- TIRAP (TIR domain containing adaptor protein)
- TLR4 (toll like receptor 4)
- TMIGD2 (transmembrane and immunoglobulin domain containing 2)
- TNFRSF21 (TNF receptor superfamily member 21)
- TNIP2 (TNFAIP3 interacting protein 2)
- TRAF6 (TNF receptor associated factor 6)
- TXK (TXK tyrosine kinase)
- TYROBP (transmembrane immune signaling adaptor TYROBP)
- VAV3 (vav guanine nucleotide exchange factor 3)
- WNK1 (WNK lysine deficient protein kinase 1)
- ZAP70 (zeta chain of T cell receptor associated protein kinase 70)
- ZC3H12A (zinc finger CCCH-type containing 12A)
